# ZFP82 (ZFP82 zinc finger protein)

Organism: Homo sapiens
Source: ChIP-Atlas target genes
Method: ChIP-seq peaks within 1 kb of the transcription start site, averaged over public experiments; at most 1,000 genes are listed

Genes ranked by mean peak score (1000):
NPAS4, IQSEC3, XKR7, MTRNR2L2, HTR5A, CELSR3, RAB37, GLRA1, INSM2, CPLX2, BARHL1, L1CAM, EPHA10, MTRNR2L8, SCRT1, CHGB, MAPK8IP2, SNAP25, PTPRS, NTSR2, H4C12, STX16, SRRM3, HPCA, HES3,
GDAP1L1, CCDC92B, CHRNB2, SST, SLC39A3, PLEKHM3, MED23, LHFPL5, KDM3A, RABGGTA, RANBP3, ANK1, LEMD3, VWC2L, PMS2, AIMP2, ABCC6, POLR2J3, MMP24, KCNK12, STMN3, METTL9, VGF, GTF3C3, NPPB,
SEZ6, ENOSF1, CDIP1, OGDHL, DNAJC6, KANSL3, SCRT2, LRRC59, PSMF1, DTD2, NSFL1C, NOC3L, NUF2, TBC1D13, SLC7A6OS, PRMT7, GRM1, G6PC3, EIF4A3, UNC80, DHRS4L2, TMEM242, FRA10AC1, DUS1L, GCFC2,
USPL1, HMGB1, DDX1, MTF2, DPY19L4, CHRM4, TIGD1, EIF4E2, IKZF3, HECTD1, IPO4, RBM28, PET117, NDUFAF5, KAT14, ESF1, DCP1A, DBI, C2orf76, NHLRC1, CDK5RAP1, ZNF337, POLR3E, WASHC2C, RBM45,
HDAC2, ZSCAN30, NUP54, SNRPB2, EFCAB13, SNAP47, NDUFS3, KBTBD4, JMJD4, HDAC4, GINS1, LUC7L, STAT3, TMEM18, SLC12A5, CERS6, CCNL1, TM9SF1, TRIP4, TOMM34, FITM2, ANKRD36, SCFD1, RFC1, HEMK2,
GTF2H2C_2, CMTR2, WDR36, GTF2H2, WASHC1, PTP4A2, E2F6, SLC25A10, RNF130, POLE4, RAD54L2, PKIG, SSBP1, RAB5IF, SF3B6, MRPL21, IGHMBP2, FAM228B, PIK3R3, AIP, RPS7, TMEM230, TMEM186, PMM2, PSMD3,
AP3S2, TOP3B, RPL31, MDP1, ZNF23, SMARCD2, NDUFS7, EIF2D, CNPY3, C1QBP, USP14, NME1-NME2, NME1, MAP1LC3B, KCTD18, FBXO31, ANKRD36C, CCDC107, NEURL2, MOB4, CTSA, SLC25A21, PEX3, MFF, CEP295,
ADAT2, EXOSC6, ZFYVE27, MRPS23, MRPL40, HIRA, DMAP1, SVOP, DCAF10, DYNLT2, TACO1, GTF3A, FANCA, ERMARD, XRN2, SRSF6, FANCL, WDR35, AAR2, SNX17, GTF2H2C, EIF2B4, TCFL5, RTF2, PNPT1,
IRF9, HEATR5A, PRMT5, HDDC2, RRP1B, PTDSS1, MTERF3, MRPL44, HSF2BP, CSTF1, AURKA, SPOP, ROMO1, NFS1, ENO1, NRL, NBPF1, DCAF11, CTNNB1, AURKAIP1, ACAD9, TATDN3, SURF6, STX18, STK25,
NSL1, NCOA5, CWC25, VPS16, PCED1A, MIPOL1, RNASEH1, SLC44A1, RSPH3, NPRL2, CYB561D2, ATP5F1E, SNRPB, HMGA1, DHRS4, KATNA1, ZBTB45, AARS2, WTAP, SOD2, SLX9, CCNC, ANAPC11, ALYREF, SCNN1G,
INTS12, GSTCD, CDC16, TMEM106B, DRG2, SPNS1, MRPS31, CLEC16A, COPS6, ZGPAT, STAT1, ARFRP1, WDFY1, HBQ1, CHGA, TARS3, ANKEF1, PRKDC, NUBP1, MCM4, C17orf75, FAAH, MARCHF4, C10orf88, TOB1,
SCAND1, OPA1, COPS7B, PDE1C, AATF, TINF2, MTIF2, GOT2, FERMT1, USP30, SLBP, SCAMP5, CPPED1, VTA1, NMBR, KIF16B, CYB5R4, BRMS1L, ACTL6B, MRPL39, HSPE1-MOB4, HSPE1, HSPD1, GPCPD1, EVI5,
RPS3A, CUL9, MTHFS, SEC23A, SGF29, RUSF1, CPSF1, IFT38, RTEL1, CASC3, ZNF292, MRPL58, RANBP2, MIS18BP1, FZD5, PTPRN, ABCA3, PLD6, DHX40, UBE2Q1, TTPAL, REX1BD, NDUFC2-KCTD14, NDUFC2, FAM133B,
CCDC88A, TEX14, RAD51C, PGBD2, PCID2, MCOLN1, EXD2, CUL4A, KRI1, KLF11, EBAG9, TMEM222, CRBN, WDR74, SARAF, PPP1R3C, LTV1, TMA16, TBL3, NABP1, RBM12, CPNE1, CSTPP1, TENT4A, DUS2,
DDX28, ARFGAP3, CTSH, TMEM181, COMMD2, STK4, GATAD2A, EDC4, CNPPD1, AGPS, PAQR4, WWOX, LAMTOR5, ATR, TRMT6, RABL2B, PKP4, NSUN5, NDUFA12, NCOA3, MCM8, H4C11, ALG1, MARCHF8, RWDD1,
RMND5A, C5orf24, ACTR5, MRPL3, UCKL1, RBM18, MRRF, LDAH, H4C3, DHX8, TMX4, PC, USP4, MMAA, TVP23B, GNAI2, FAM227B, EIF3C, DTWD1, MIA2, HM13, EEF1AKMT2, ASB6, PYGB, PUM2,
RHOT2, RFXANK, BORCS8, ANKAR, NOL11, NAE1, FMNL3, EXD1, CHP1, PTPN4, MTERF1, WRNIP1, NDUFAB1, MKS1, TTLL4, SLC35A3, ZFR, TRPC4AP, LRP2BP, COMMD1, CCT4, ANKRD37, TOR1A, TBCD, NOB1,
NME6, CUL7, AHCY, RPL37, PCNA, PAFAH2, EAPP, DDX19B, CIAO3, RSAD1, EPB41L4B, H4C15, H4C14, HES6, GARS1, FUS, ABT1, PPP4R3A, LAMP1, WASHC4, USP31, HS3ST2, NOP14, LATS1, GRK4,
ZNF165, SNRPD1, PLEKHG4, ODC1, ZNFX1, ZNF248, SRP68, RPS15, PPP4R3B, MRPS35, DRAP1, CDC73, C11orf68, WFDC3, UBFD1, HAAO, EIF3CL, EARS2, DNTTIP1, CCDC83, ZCCHC4, GRIA2, GORASP2, ARL6IP1, ZNF721,
RUNDC3A, PIGG, PINX1, XYLB, RFC2, FNTA, ARL8B, PIGU, GZF1, SACK1D, RPS15A, MRTFB, HLCS, DIABLO, RBBP9, NOL7, ZNF770, SLC24A1, INTS14, TMEM208, P4HA1, NUDT15, FBXL9P, HACE1, DNAJC11,
ALKBH2, ZNF76, VPS33A, PMS1, ORMDL1, PRPF6, GOSR2, EFTUD2, DNAAF19, ATIC, RAD50, NUP153, BAIAP2, USP42, RPL37A, POFUT1, PLAGL2, FUT8, VPS25, SLC25A13, KIFC1, GMCL1, EEF2K, DHDDS, AP5S1,
ZNF219, PYURF, PIGY, LRRC37A3, INTS5, IDH3B, HERC3, ZC3H6, MNAT1, CFAP20, TRMT11, THOC3, PSMD9, HPD, DNMT3A, ZNF843, POLR2C, COPS7A, CCDC66, TEFM, SRSF2, NHEJ1, MFSD11, QTGAL, SF3A3,
PDRG1, MRPL19, LYRM2, BIRC6, ZNF554, ZNF341, TTI1, RYBP, RPRD1B, NUP62, KDM8, IL4I1, H3C3, COPS8, CENPS-CORT, CENPS, ATF5, CKLF-CMTM1, CKLF, ANO10, ABHD5, ZNF286A, ZDHHC21, FASTKD1, ABHD12,
NAA20, HSPA9, ATXN2L, ZNF84, VAC14, THUMPD2, SGK3, FAM177A1, AP1G2, USP40, SAYSD1, MRPL38, EZH1, SMAD5, RETSAT, ZNF783, TRIM52, SEC13, PSMD7, MRPL53, MRPL45, CLCN7, RPL27, PHF3, NAGK,
GBE1, TAMM41, PCK2, NDUFA10, YTHDF1, SMIM26, RRN3, RMND1, PSMD6, POLG2, PIGF, FAM120B, DCPS, CRIPT, DCPH1, TCAIM, SECISBP2L, PYGO2, MSL2, LOC101928120, THTPA, PANK2, CCAR2, SCAF11, MITD1,
B4GALT7, ATRN, TULP3, SLC35F5, NXF1, MTX2, GTF2IRD2B, TBC1D19, NRSN1, EXOC2, DIAPH1, CYP20A1, CRB1, XTBD1, AVPI1, ADGRG6, TMEM14A, PTPN2, METTL21A, CACYBP, ALG10B, ZSWIM7, TTC19, TRMT61B, GCN1,
AMZ2, ZNF25, VRK2, UBOX5, RPL5, RPL38, PPIP5K2, MPHOSPH10, MCEE, GIN1, FUCA2, FBXW2, FASTKD5, DDX59, SLC9A8, PRICKLE4, NFYC, MAT2A, GINS3, GGACT, FRS3, CBFA2T2, ZKSCAN2, SRSF1, NUS1,
HAPSTR1, ANGEL1, SYN1, PALB2, KCTD5, DCTN5, CTNNBL1, ALG10, ADPRS, R3HCC1, NCKIPSD, MRPS26, INTS1, IMPDH2, CTXN1, APMAP, ZNF425, ZNF398, TUBB2A, STEAP2, SRXN1, RMDN2, NGDN, MRPS2, KDM1A,
DDX50, PIERCE1, ALDOA, ZNF274, TDRD7, RPS20, RBSN, POLR3B, PCMTD2, NELFA, KAT5, GDAP1, CHEK1, VPS9D1, TUT1, TRMO, PGBD5, OSTM1, DARS1, CCDC59, ZSCAN12, SUPT3H, IPO13, APOB, WDR33,
TSEN54, SLC35H1, SEC14L1, PHF20, MYLIP, GDI2, CRNKL1, CFAP61, CASKIN2, BPHL, ANKRD36B, VARS1, TTC23L, TRIM67, TAF3, SULT6B1, MTHFSD, CEBPZOS, THUMPD3, TFRC, MRPL17, MARCHF7, LDHA, IFRD2, FANCD2,
DNAH14, CCDC43, ACY1, ZMPSTE24, PPIH, MFAP3, METTL5, LOC100287896, LIPT2, FAM114A2, UNC50, COA5, CMTR1, ANKRD46, ZKSCAN8, SUN2, STX7, RSRC1, PSMA6, DSTYK, DCP1B, CYCS, ATP7B, ALG11, ABCB6,
WDR45B, TRAF6, TMEM169, RNF6, RDH14, RAG1, PECR, ATP5MC2, ZSCAN25, USP36, SOS1, NKIRAS1, HUS1, DEF6, COG7, C19orf53, SLC35E2A, PDPR, CNTRL, CLN5, CLK3, CLK1, C5, ADPGK, ZNF451,
ZNF2, TTC4, STAU1, RPS10-NUDT3, RPS10, RIOK1, DDX27, CAGE1, USP37, TSPAN10, TSEN15, TAF9, RAD17, PPAN-P2RY11, PPAN, NPLOC4, KPNB1, HEBP2, ESCO1, EIF2S2, DCTN1, CNOT9, C6orf89, ATAD2B, AK6,
ZNF891, ZNF10, TTLL11, SNX29, RGPD8, RGPD5, RABGEF1, PPP1CB, GEMIN7, SCGN, PDCL3, PCBP2, LONP1, FRG1, CDCA7, CATSPERD, C1orf53, TSN, LTBR, FOXJ3, URGCP, UBE2D4, TOMM22, PDXDC1, MTR,
DHX33, SNF8, RUBCN, MAPK1IP1L, KNOP1, DDX19A, DDIT4, SPATC1L, BTG3, ZCCHC7, UGGT1, TPRKB, NDUFA6, NUCLEOLIN, DYNC1LI2, DIS3L2, CSRNP2, C2orf42, ACOX3, UBE2V2, TRMT2A, TMEM41A, TMC7, SNRNP200, SKIC2,
RNF227, RNF141, RANBP1, PEDS1-UBE2V1, PEDS1, PARL, NELFE, UQCC6, TRA2B, SIRT4, POR, ECI1, GGA2, BIRC5, SRCAP, RGPD6, LOC730183, ENTPD6, DGCR8, COMMD9, TNFRSF21, MIEN1, HS1BP3, ALKBH3, RPP21,
PRKN, PRDX1, PACRG, NINL, CFL2, CDK5RAP3, MAPK8, CZIB, AGL, ABCF1, ZER1, SLC30A6, RRP1, MYH7B, MLEC, GSS, GPATCH1, DPH7, COQ9, CIAPIN1, CBX1, THUMPD1, SECISBP2, RPL12, LRSAM1,
KLHL9, D2HGDH, ZNG1A, IFT70A, SNX5, RAB18, MTMR9, MGME1, MANBAL, FAN1, DTWD2, CCDC137, USP45, SPAG4, MTHFD2, MPHOSPH6, FBXO4, EPM2A, EMC8, DNPH1, COX4I1, RPL26L1, POGK, NCK1, MTHFD1L,
ENDOV, ATP6V1B2, WIPI2, SF3B5, PDE4C, DR1, C2CD5, ZNF461, TXNDC15, STOML2, SSNA1, RUVBL1, RBBP6, PGAM5, MTHFD2L, LZTR1, IL15RA, ERI1, EEFSEC, EEF1AKMT4-ECE2, EEF1AKMT4, ANAPC2, ALG3, TRNAU1AP, ETV3,
ATP5F1B, TDP2, NOC4L, NFE2L2, MFAP3L, DHRS13, DDX51, C2orf69, AMMECR1L, ACOT13, ZNF26, USP10, SUPT7L, SLC4A1AP, SDHAF3, RBL1, PTPN18, PCYOX1, MTG1, KRR1, HIRIP3, HARS2, HARS1, DTNBP1, C10orf143
